# MELITRACEN

Organism: Homo sapiens
Source: Probes & Drugs

Targets (26):
- ADRA1A (adrenoceptor alpha 1A): cellular pActivity 6.2
- ADRA2A (adrenoceptor alpha 2A): cellular pActivity 5.17
- ADRA2B (adrenoceptor alpha 2B): biochemical pActivity 4.96
- ADRA2C (adrenoceptor alpha 2C): biochemical pActivity 5.01
- ADRB1 (adrenoceptor beta 1): biochemical pActivity 5.28
- CHRM1 (cholinergic receptor muscarinic 1): biochemical pActivity 6.89
- CHRM2 (cholinergic receptor muscarinic 2): cellular pActivity 6.6
- CHRM3 (cholinergic receptor muscarinic 3): biochemical pActivity 6.42
- DRD1 (dopamine receptor D1): cellular pActivity 5.35
- DRD2 (dopamine receptor D2): biochemical pActivity 5.27
- DRD3 (dopamine receptor D3): biochemical pActivity 5.72
- GHSR (growth hormone secretagogue receptor): biochemical pActivity 4.66
- HRH1 (histamine receptor H1): biochemical pActivity 7.43
- HRH3 (histamine receptor H3): biochemical pActivity 4.6
- HTR1A (5-hydroxytryptamine receptor 1A): cellular pActivity 4.58
- HTR2A (5-hydroxytryptamine receptor 2A): cellular pActivity 5.35
- HTR2B (5-hydroxytryptamine receptor 2B): cellular pActivity 5.36
- HTR2C (5-hydroxytryptamine receptor 2C): biochemical pActivity 5.24
- HTR3A (5-hydroxytryptamine receptor 3A): biochemical pActivity 5.36
- KCNH2 (potassium voltage-gated channel subfamily H member 2): biochemical pActivity 5.38
- MC3R (melanocortin 3 receptor): biochemical pActivity 4.68
- MLNR (motilin receptor): biochemical pActivity 4.85
- NR1I2 (nuclear receptor subfamily 1 group I member 2): biochemical pActivity 4.85
- OPRM1 (opioid receptor mu 1): biochemical pActivity 4.62
- SLC6A2 (solute carrier family 6 member 2): biochemical pActivity 5.98
- SLC6A4 (solute carrier family 6 member 4): biochemical pActivity 6.62
